Organism: Homo sapiens
Source: Enrichr library DisGeNET
Set type: genes associated with a disease
Resource: https://www.disgenet.org

Genes (83):
- ABCC9 (ATP binding cassette subfamily C member 9)
- ANKLE2 (ankyrin repeat and LEM domain containing 2)
- ASNS (asparagine synthetase (glutamine-hydrolyzing))
- ASPM (assembly factor for spindle microtubules)
- ATR (ATR checkpoint kinase)
- B9D1 (B9 domain containing 1)
- B9D2 (B9 domain containing 2)
- CC2D2A (coiled-coil and C2 domain containing 2A)
- CDK5RAP2 (CDK5 regulatory subunit associated protein 2)
- CDK6 (cyclin dependent kinase 6)
- CENPE (centromere protein E)
- CEP135 (centrosomal protein 135)
- CEP152 (centrosomal protein 152)
- CEP290 (centrosomal protein 290)
- CEP63 (centrosomal protein 63)
- CIT (citron rho-interacting serine/threonine kinase)
- COG4 (component of oligomeric golgi complex 4)
- CPAP (centrosome assembly and centriole elongation protein)
- CPT2 (carnitine palmitoyltransferase 2)
- CSPP1 (centrosome and spindle pole associated protein 1)
- CTSD (cathepsin D)
- DDX11 (DEAD/H-box helicase 11)
- DYM (dymeclin)
- EIF2S3 (eukaryotic translation initiation factor 2 subunit gamma)
- EMG1 (EMG1 N1-specific pseudouridine methyltransferase)
- ERCC6 (ERCC excision repair 6, chromatin remodeling factor)
- GLI3 (GLI family zinc finger 3)
- KAT6B (lysine acetyltransferase 6B)
- KATNB1 (katanin regulatory subunit B1)
- KIF11 (kinesin family member 11)
- KIF14 (kinesin family member 14)
- KIF7 (kinesin family member 7)
- KNL1 (kinetochore scaffold 1)
- LIG4 (DNA ligase 4)
- LTBP4 (latent transforming growth factor beta binding protein 4)
- MCPH1 (microcephalin 1)
- MFSD2A (MFSD2 lysolipid transporter A, lysophospholipid)
- MGP (matrix Gla protein)
- MKS1 (MKS transition zone complex subunit 1)
- NBN (nibrin)
- NDE1 (nudE neurodevelopment protein 1)
- NHEJ1 (non-homologous end joining factor 1)
- NSUN2 (NOP2/Sun RNA methyltransferase 2)
- OCLN (occludin)
- PCNT (pericentrin)
- PHC1 (polyhomeotic homolog 1)
- PHF8 (PHD finger protein 8)
- PHGDH (phosphoglycerate dehydrogenase)
- PLK4 (polo like kinase 4)
- PSAT1 (phosphoserine aminotransferase 1)
- PYCR2 (pyrroline-5-carboxylate reductase 2)
- QARS
- RELN (reelin)
- RNU4ATAC (RNA, U4atac small nuclear)
- RPGRIP1 (RPGR interacting protein 1)
- RPGRIP1L (RPGRIP1 like)
- RUNX2 (RUNX family transcription factor 2)
- SASS6 (SAS-6 centriolar assembly protein)
- SC5D (sterol-C5-desaturase)
- SETBP1 (SET binding protein 1)
- SLC25A19 (solute carrier family 25 member 19)
- STAMBP (STAM binding protein)
- STIL (STIL centriolar assembly protein)
- SUFU (SUFU negative regulator of hedgehog signaling)
- TAF13 (TATA-box binding protein associated factor 13)
- TBCK (TBC1 domain containing kinase)
- TCTN2 (tectonic family member 2)
- TMEM107 (transmembrane protein 107)
- TMEM216 (transmembrane protein 216)
- TMEM231 (transmembrane protein 231)
- TMEM67 (transmembrane protein 67)
- TSEN2 (tRNA splicing endonuclease subunit 2)
- TTI2 (TELO2 interacting protein 2)
- TUBGCP4 (tubulin gamma complex component 4)
- TUBGCP6 (tubulin gamma complex component 6)
- VIPAS39 (VPS33B interacting protein, apical-basolateral polarity regulator, spe-39 homolog)
- VPS33B (VPS33B late endosome and lysosome associated)
- WDPCP (WD repeat containing planar cell polarity effector)
- WDR62 (WD repeat domain 62)
- WDR73 (WD repeat domain 73)
- XRCC4 (X-ray repair cross complementing 4)
- ZNF335 (zinc finger protein 335)
- ZNF592 (zinc finger protein 592)

Gene list: Sloping forehead
